Pathway: pyruvate fermentation to acetate VIII
Species: Saccharomyces cerevisiae
Database: YeastCyc, ConsensusPathDB

Genes (4):
PDC6, PDC5, PDC1, ALD6
